lactone biosynthetic process
Aspergillus nidulans FGSC A4, Gene Ontology annotations

The chemical reactions and pathways resulting in the formation of lactone.

Identifier: GO:1901336
Synonyms: lactone anabolism; lactone biosynthesis; lactone formation; lactone synthesis
Parent terms: is a biosynthetic process; is a lactone metabolic process
Child terms with annotated genes: dehydro-D-arabinono-1,4-lactone biosynthetic process (3); emericellamide biosynthetic process (6); (-)-microperfuranone biosynthetic process (1)
Aspect: biological process
Evidence codes: IEA electronic annotation

Genes annotated directly: involved in, IEA (5):
ANIA_03273, ANIA_03887, ANIA_06791, easB, fma-PKS

Further genes annotated to more specific terms (9):
ANIA_00836, ANIA_07621, ANIA_09457, easA, easC, easD, micA, orsA, stcA
